Organism: Canis lupus familiaris
Source: Gene Ontology annotations
Aspect: biological process
Evidence codes: IEA electronic annotation

Genes annotated directly (2):
- IKBKB (inhibitor of nuclear factor kappa B kinase subunit beta): involved in, IEA
- TNF (tumor necrosis factor): involved in, IEA

GO term: negative regulation of bicellular tight junction assembly
Any process that stops, prevents or reduces the frequency, rate or extent of tight junction assembly.
Identifier: GO:1903347
Synonyms: down regulation of tight junction assembly; down regulation of tight junction formation; down-regulation of tight junction assembly; down-regulation of tight junction formation; downregulation of tight junction assembly; downregulation of tight junction formation
Parent terms: is a negative regulation of cell junction assembly; is a regulation of bicellular tight junction assembly
Regulates: negatively regulates bicellular tight junction assembly
